Set: DG(20:0/0:0/18:1n7)
Species: Homo sapiens
Database: Harmonizome dataset HMDB Metabolites of Enzymes
Link: http://www.hmdb.ca/metabolites/HMDB56067
Set type: metabolite
Association: protein-metabolite associations by manual literature curation
Measurement: association by literature curation

Genes (108):
- KSR2 (kinase suppressor of ras 2)
- PRKCZ (protein kinase C zeta)
- AGK (acylglycerol kinase)
- BRAF (B-Raf proto-oncogene, serine/threonine kinase)
- PLCB1 (phospholipase C beta 1)
- PNLIP (pancreatic lipase)
- DAGLA (diacylglycerol lipase alpha)
- PLCH1 (phospholipase C eta 1)
- MYO9B (myosin IXB)
- DGKG (diacylglycerol kinase gamma)
- RASSF1 (Ras association domain family member 1)
- PNLIPRP2 (pancreatic lipase related protein 2 (gene/pseudogene))
- VAV3 (vav guanine nucleotide exchange factor 3)
- PLCB4 (phospholipase C beta 4)
- KSR1 (kinase suppressor of ras 1)
- PLCG1 (phospholipase C gamma 1)
- PNPLA3 (patatin like domain 3, 1-acylglycerol-3-phosphate O-acyltransferase)
- UNC13B (unc-13 homolog B)
- PCYT1A (phosphate cytidylyltransferase 1A, choline)
- CEL (carboxyl ester lipase)
- CDS1 (CDP-diacylglycerol synthase 1)
- TRPC6 (transient receptor potential cation channel subfamily C member 6)
- DGKI (diacylglycerol kinase iota)
- PLCD4 (phospholipase C delta 4)
- SGMS2 (sphingomyelin synthase 2)
- PRKCA (protein kinase C alpha)
- AKAP13 (A-kinase anchoring protein 13)
- UNC13A (unc-13 homolog A)
- DGAT1 (diacylglycerol O-acyltransferase 1)
- DGKD (diacylglycerol kinase delta)
- PRKCD (protein kinase C delta)
- PLCH2 (phospholipase C eta 2)
- DGKQ (diacylglycerol kinase theta)
- DGKB (diacylglycerol kinase beta)
- PRKD2 (protein kinase D2)
- SLC27A1 (solute carrier family 27 member 1)
- MOGAT3 (monoacylglycerol O-acyltransferase 3)
- CDC42BPA (CDC42 binding protein kinase alpha)
- DGAT2L6 (diacylglycerol O-acyltransferase 2 like 6)
- PLCD1 (phospholipase C delta 1)
- PNPLA4 (patatin like domain 4, phospholipase and triacylglycerol lipase)
- MOGAT2 (monoacylglycerol O-acyltransferase 2)
- PITPNM1 (phosphatidylinositol transfer protein membrane associated 1)
- LIPF (lipase F, gastric type)
- ARHGEF28 (Rho guanine nucleotide exchange factor 28)
- TRPC7 (transient receptor potential cation channel subfamily C member 7)
- PLPP1 (phospholipid phosphatase 1)
- RAPGEF2 (Rap guanine nucleotide exchange factor 2)
- PRKCB (protein kinase C beta)
- ARHGAP29 (Rho GTPase activating protein 29)
- AWAT1 (acyl-CoA wax alcohol acyltransferase 1)
- PRKCI (protein kinase C iota)
- PLCG2 (phospholipase C gamma 2)
- PRKCH (protein kinase C eta)
- PLCD3 (phospholipase C delta 3)
- ARAF (A-Raf proto-oncogene, serine/threonine kinase)
- LIPE (lipase E, hormone sensitive type)
- VAV2 (vav guanine nucleotide exchange factor 2)
- CDC42BPG (CDC42 binding protein kinase gamma)
- TRPC3 (transient receptor potential cation channel subfamily C member 3)
- PLEKHM3 (pleckstrin homology domain containing M3)
- SGMS1 (sphingomyelin synthase 1)
- PRKD1 (protein kinase D1)
- CDS2 (CDP-diacylglycerol synthase 2)
- RASGRP4 (RAS guanyl releasing protein 4)
- ROCK2 (Rho associated coiled-coil containing protein kinase 2)
- LPL (lipoprotein lipase)
- ROCK1 (Rho associated coiled-coil containing protein kinase 1)
- DAGLB (diacylglycerol lipase beta)
- PNLIPRP3 (pancreatic lipase related protein 3)
- LIPG (lipase G, endothelial type)
- MOGAT1 (monoacylglycerol O-acyltransferase 1)
- PLCE1 (phospholipase C epsilon 1)
- PGS1 (phosphatidylglycerophosphate synthase 1)
- TNS2 (tensin 2)
- GMIP (GEM interacting protein)
- PNLIPRP1 (pancreatic lipase related protein 1)
- UNC13C (unc-13 homolog C)
- ARHGEF2 (Rho/Rac guanine nucleotide exchange factor 2)
- ARHGAP45 (Rho GTPase activating protein 45)
- RASGRP1 (RAS guanyl releasing protein 1)
- AWAT2 (acyl-CoA wax alcohol acyltransferase 2)
- PRKD3 (protein kinase D3)
- PLCB3 (phospholipase C beta 3)
- PLPP3 (phospholipid phosphatase 3)
- CIT (citron rho-interacting serine/threonine kinase)
- DGKH (diacylglycerol kinase eta)
- RAF1 (Raf-1 proto-oncogene, serine/threonine kinase)
- DGAT2 (diacylglycerol O-acyltransferase 2)
- PLCZ1 (phospholipase C zeta 1)
- PRKCQ (protein kinase C theta)
- LIPC (lipase C, hepatic type)
- DGKA (diacylglycerol kinase alpha)
- CDC42BPB (CDC42 binding protein kinase beta)
- GAL3ST1 (galactose-3-O-sulfotransferase 1)
- PLEKHM1 (pleckstrin homology and RUN domain containing M1)
- CDIPT (CDP-diacylglycerol--inositol 3-phosphatidyltransferase)
- CHPT1 (choline phosphotransferase 1)
- PNPLA2 (patatin like domain 2, triacylglycerol lipase)
- PRKCG (protein kinase C gamma)
- STAC3 (SH3 and cysteine rich domain 3)
- PLPP2 (phospholipid phosphatase 2)
- DGKK (diacylglycerol kinase kappa)
- RASGRP2 (RAS guanyl releasing protein 2)
- DGKE (diacylglycerol kinase epsilon)
- PRKCE (protein kinase C epsilon)
- DEF8 (differentially expressed in FDCP 8 homolog)
- PLCB2 (phospholipase C beta 2)
